# Ezogabine

Organism: Homo sapiens
Source: Harmonizome dataset DrugBank Drug Targets
Set type: drug
Association: protein-drug associations by manual literature curation
Measurement: association by literature curation

Genes (10):
KCNQ4, UGT1A1, UGT1A4, CYP2A6, UGT1A3, UGT1A9, KCNQ5, NAT2, KCNQ2, KCNQ3

Link: http://www.drugbank.ca/drugs/DB04953
